VIALININ A
Homo sapiens, Probes & Drugs

Targets (4):
- USP5 (ubiquitin specific peptidase 5): inhibitor; biochemical pActivity 5.4
- UCHL1 (ubiquitin C-terminal hydrolase L1): biochemical pActivity 4.65
- SENP1 (SUMO specific peptidase 1): biochemical pActivity 5.8
- USP4 (ubiquitin specific peptidase 4): biochemical pActivity 5.82
